protein-containing complex remodeling
Mus musculus, Gene Ontology annotations

The acquisition, loss, or modification of macromolecules within a complex, resulting in the alteration of an existing complex.

Identifier: GO:0034367
Synonyms: protein-containing complex remodelling
Parent terms: is a protein-containing complex organization
Child terms with annotated genes: protein-DNA complex remodeling (1); protein-lipid complex remodeling (30)
Aspect: biological process
Evidence codes: IMP mutant phenotype

Genes annotated directly (1):
- Diaph3 (diaphanous related formin 3): acts upstream of or within, IMP PMID:33036023

Further genes annotated to more specific terms (31):
- Apoc1 (apolipoprotein C-I)
- Pla2g3 (phospholipase A2, group III)
- Apoa4 (apolipoprotein A-IV)
- Apoh (apolipoprotein H)
- Pla2g12b (phospholipase A2, group XIIB)
- Abca5 (ATP-binding cassette, sub-family A member 5)
- Pltp (phospholipid transfer protein)
- Apob (apolipoprotein B)
- Taf8 (TATA-box binding protein associated factor 8)
- Pla2g5 (phospholipase A2, group V)
- Pla2g2e (phospholipase A2, group IIE)
- Lpl (lipoprotein lipase)
- Scarb1 (scavenger receptor class B, member 1)
- Apoc3 (apolipoprotein C-III)
- Mttp (microsomal triglyceride transfer protein)
- Abcg1 (ATP binding cassette subfamily G member 1)
- Pla2g7 (phospholipase A2, group VII (platelet-activating factor acetylhydrolase, plasma))
- Pnliprp1 (pancreatic lipase related protein 1)
- Lipc (lipase C, hepatic type)
- Apoa5 (apolipoprotein A-V)
- Pnlip (pancreatic lipase)
- Apom (apolipoprotein M)
- Lipg (lipase G, endothelial type)
- Pla2g10 (phospholipase A2, group X)
- Pnliprp2 (pancreatic lipase-related protein 2)
- Apoa2 (apolipoprotein A-II)
- Lcat (lecithin cholesterol acyltransferase)
- Apoc2 (apolipoprotein C2)
- Apoe (apolipoprotein E)
- Apoa1 (apolipoprotein A-I)
- Mpo (myeloperoxidase)
